GO term: negative regulation of retrograde protein transport, ER to cytosol
Species: Macaca mulatta
Database: Gene Ontology annotations
Description: Any process that stops, prevents or reduces the frequency, rate or extent of retrograde protein transport, ER to cytosol.
Identifier: GO:1904153
Synonyms: down regulation of protein dislocation from ER; down regulation of retrograde protein transport, endoplasmic reticulum to cytosol; down regulation of retrograde protein transport, ER to cytosol; down-regulation of protein dislocation from ER; down-regulation of retrograde protein transport, endoplasmic reticulum to cytosol; down-regulation of retrograde protein transport, ER to cytosol
Parent terms: is a negative regulation of protein transport; is a regulation of retrograde protein transport, ER to cytosol
Regulates: negatively regulates retrograde protein transport, ER to cytosol
Aspect: biological process
Evidence codes: IEA electronic annotation

Genes annotated directly: involved in, IEA (9):
DERL2, DERL3, ERLEC1, OS9, SVIP, UBAC2, UBE2G2, UBE2J1, YOD1
